Organism: Homo sapiens
Source: miEAA, GO Annotations indirect mature

microRNAs (2):
hsa-miR-9-5p, hsa-miR-335-5p

microRNA set: gastric inhibitory polypeptide receptor binding (GO:0031767)
